Organism: Homo sapiens
Source: Enrichr library IDG Drug Targets 2022
Set type: protein targets of a drug or compound
Resource: https://drugcentral.org/

Genes (17):
CHRM1, HTR6, CHRM5, SCN1A, CHRM3, SCN2A, HRH2, HTR2A, SIGMAR1, CHRM4, KCNH2, HTR2B, CHRM2, SCN3A, PGRMC1, HTR2C, DRD3

Set: Dicycloverine
